ZNF565 (Homo sapiens): relations recorded in MSigDB transcription factor motif sets

ZNF565 has its expression controlled by ARNT; E2F1; E2F4; LEF1; MAX; MYC; MYCN; RB1; TFDP1; TFDP2.